Gene class: Phosphate transport
Species: Homo sapiens
Database: Human Protein Atlas

Genes (5):
- SLC17A8 (solute carrier family 17 member 8)
- SLC17A7 (solute carrier family 17 member 7)
- SLC17A6 (solute carrier family 17 member 6)
- SLC20A1 (solute carrier family 20 member 1)
- SLC20A2 (solute carrier family 20 member 2)
